Organism: Homo sapiens
Source: Harmonizome dataset NURSA Protein Complexes
Set type: protein complex
Association: protein-protein complex associations by identification of protein in complex recovered using IP-MS
Measurement: protein complex by immuno-precipitation followed by mass spectrometry

Genes (31):
- AHNAK (AHNAK nucleoprotein)
- CLCF1 (cardiotrophin like cytokine factor 1)
- DCD (dermcidin)
- DDX5 (DEAD-box helicase 5)
- EEF1A1 (eukaryotic translation elongation factor 1 alpha 1)
- ELFN2 (extracellular leucine rich repeat and fibronectin type III domain containing 2)
- FRMPD3 (FERM and PDZ domain containing 3)
- GTF2I (general transcription factor IIi)
- HNRNPK (heterogeneous nuclear ribonucleoprotein K)
- HSPA1A (heat shock protein family A (Hsp70) member 1A)
- HSPA8 (heat shock protein family A (Hsp70) member 8)
- KIFC1 (kinesin family member C1)
- LMNA (lamin A/C)
- MATR3 (matrin 3)
- NFIB (nuclear factor I B)
- NPM1 (nucleophosmin 1)
- NUMA1 (nuclear mitotic apparatus protein 1)
- PANK3 (pantothenate kinase 3)
- PCBP1 (poly(rC) binding protein 1)
- PCMT1 (protein-L-isoaspartate (D-aspartate) O-methyltransferase)
- PIK3CA (phosphatidylinositol-4,5-bisphosphate 3-kinase catalytic subunit alpha)
- PRDX2 (peroxiredoxin 2)
- PYCR3 (pyrroline-5-carboxylate reductase 3)
- RAB37 (RAB37, member RAS oncogene family)
- RBBP4 (RB binding protein 4, chromatin remodeling factor)
- RUVBL1 (RuvB like AAA ATPase 1)
- RUVBL2 (RuvB like AAA ATPase 2)
- SYNE3 (spectrin repeat containing nuclear envelope family member 3)
- TOP2A (DNA topoisomerase II alpha)
- TUBA1C (tubulin alpha 1c)
- TUBB (tubulin beta class I)

Set: BL2606 (PPARGC1B)
